Organism: Rattus norvegicus
Source: Alliance of Genome Resources disease annotations
Evidence codes: IEA electronic annotation

Associated genes (1):
- Mid2 (midline 2): implicated via orthology, IEA based on MID2 (Hsa)

Disease: non-syndromic X-linked intellectual disability 101
A non-syndromic X-linked intellectual disability characterized by global developmental delay that has material basis in hemizygous mutation in the MID2 gene on chromosome Xq22.3.
Identifier: DOID:0112048
Synonyms: INTELLECTUAL DISABILITY, X-LINKED 101; MID2-RELATED CONDITION; MRX101; XLID101; X-linked intellectual developmental disorder 101; X-linked mental retardation 101
Parent terms: is a non-syndromic X-linked intellectual disability; is a X-linked recessive disease
